nuclear protein quality control by the ubiquitin-proteasome system
Danio rerio, Gene Ontology annotations

A protein quality control pathway that results in the breakdown of misfolded, damaged or unassembled proteins via a mechanism in which the proteins are ubiquitinated, and then targeted to nuclear proteasomes for degradation.

Identifier: GO:0071630
Synonyms: nucleus-associated proteasomal ubiquitin-dependent protein breakdown; nucleus-associated proteasomal ubiquitin-dependent protein catabolism; nucleus-associated proteasomal ubiquitin-dependent protein degradation; ubiquitin-dependent catabolism of misfolded proteins by nucleus-associated proteasome
Parent terms: is a protein quality control for misfolded or incompletely synthesized proteins; is a proteasome-mediated ubiquitin-dependent protein catabolic process; part of cellular response to misfolded protein
Aspect: biological process
Evidence codes: IBA biological aspect of ancestor

Genes annotated directly (1):
- klhl15 (kelch like family member 15): involved in, IBA
